Organism: Homo sapiens
Source: miEAA, GO Annotations indirect mature

microRNAs (12):
hsa-miR-4438 hsa-miR-92b-3p hsa-miR-5680 hsa-miR-203a-3p hsa-miR-3674 hsa-miR-4478 hsa-miR-26b-5p hsa-miR-92a-3p hsa-miR-222-3p hsa-miR-6806-5p hsa-miR-3929 hsa-miR-135b-3p

microRNA set: protein deglycation, methylglyoxal removal (GO:0036530)
